Organism: Rattus norvegicus
Source: Gene Ontology annotations
Aspect: molecular function
Evidence codes: IBA biological aspect of ancestor; IEA electronic annotation; ISO sequence orthology

Genes annotated directly (4):
- Prcp (prolylcarboxypeptidase): enables, IEA
- Cpvl: enables, IEA; IBA
- Scpep1: enables, IEA; IBA; ISO
- Ctsa (cathepsin A): enables, IEA; IBA; ISO

GO term: serine-type carboxypeptidase activity
Catalysis of the hydrolysis of a single C-terminal amino acid residue from the C-terminus of a polypeptide chain by a catalytic mechanism that involves a catalytic triad consisting of a serine nucleophile that is activated by a proton relay involving an acidic residue (e.g. aspartate or glutamate) and a basic residue (usually histidine).
Identifier: GO:0004185
Synonyms: serine carboxypeptidase activity
Parent terms: is a carboxypeptidase activity; is a serine-type exopeptidase activity
